Gene list: Cataract zonular
Species: Homo sapiens
Database: Enrichr library Rare Diseases AutoRIF ARCHS4 Predictions
Set type: genes associated with a disease
Resource: https://amp.pharm.mssm.edu/geneshot/

Genes (200):
ABL1, ACADVL, ACIN1, ACTN4, ADAM15, AKT1, AKT1S1, ALDH4A1, ANAPC2, ANKRD52, AP3D1, ARFGAP1, ARHGEF17, ATN1, ATXN2L, ATXN7L3, BAG6, BCAR1, BOK, BSG, BTBD2, C1RL, CABIN1, CAMTA2, CAPN15,
CAPNS1, CARM1, CD151, CD81, CDC42BPB, CDC42EP1, CENPB, CERS2, CHPF, CHPF2, CIZ1, CLASRP, CLCN7, CLPTM1, CLUH, CNOT12, CNOT3, COL18A1, CPSF1, CSNK1G2, CTDSP1, DAPK3, DCAF15, DNM2, DVL1,
DVL3, EIF4G1, EML3, ERF, FASTK, FBRS, FBXW5, FLII, FURIN, GAA, GAK, GALNT2, GANAB, GCN1, GNB2, GPAA1, GRINA, HDLBP, HGS, HNRNPUL1, INF2, INPPL1, INTS1, KAT2A, KDM5C,
KIAA2013, KIFC3, KLF16, KMT2B, LAMB2, LASP1, LENG8, LMF2, LONP1, LRP1, LRP10, LRP5, LTBP3, LZTR1, LZTS2, MAFK, MAN1B1, MAN2C1, MAPK8IP3, MED15, MED25, MGAT1, MGAT4B, MIB2, MINK1,
MOGS, MST1, MYH9, MYO1C, NAGLU, NCOR2, NDST1, NELFB, NEURL4, NFE2L1, NOP9, NPLOC4, NUCB1, OGFR, P4HB, PCNX3, PCYT2, PFKL, PHRF1, PIEZO1, PIP5K1C, PKD1P1, PKN1, PLEKHM2, PLXNB2,
PNPLA6, PPP1R12C, PPP1R9B, PPP6R1, PPP6R2, PRKACA, PRKCSH, PRR12, PRRC2A, PTBP1, PTPA, PTPN23, RAB11FIP5, RAB3IL1, RAB5C, RANGAP1, REXO1, RNF40, RP11-958N24.1, RPS6KA4, RRBP1, RTEL1, RUSF1, RXRA, SART1,
SBF1, SCAF1, SCRIB, SCYL1, SDF4, SEC16A, SEC61A1, SELENON, SF3A2, SH3BP5L, SIN3B, SLC12A4, SLC38A10, SLC39A7, SLC4A2, SLC66A2, SMG5, SNRNP70, SORBS3, SRCAP, STRN4, SUPT6H, SURF4, SYMPK, SZRD1,
TAOK2, TBC1D2B, TBC1D9B, TFE3, TLN1, TMEM129, TMEM214, TMEM259, TMEM63B, TNRC18, TNS2, TPCN1, TRAF7, U2AF2, UPF1, USF2, VARS1, WDR81, WDTC1, XAB2, ZC3H7B, ZDHHC5, ZNF865, ZSWIM8, ZYX
